Organism: Drosophila melanogaster
Source: Alliance of Genome Resources curated wild-type expression

Genes expressed here (2):
- dsx (doublesex): (adult stage, in situ reporter) PMID:24991959; (adult stage, in situ reporter) PMID:27855059; 1 more
- elav (embryonic lethal abnormal vision): (adult stage, in situ reporter) PMID:27855059

Structure: adult doublesex pCd (female) neuron
Doublesex-expressing neuron of the female that is part of a cluster in the superior medial protocerebrum (Rideout et al., 2010). There are fewer of these cells in the female (approximately 12) than pCd (male) neurons in the male (approximately 16) (Robinett et al., 2010; Kimura et al., 2015). Four of these cells per hemisphere arise from the DM2 (DPMpm1) neuroblast (Ren et al., 2016).
Identifier: FBbt:00047353
Synonyms: adult doublesex pC3 (female) neuron; adult doublesex posterior Cell, dorsal (female); adult female doublesex pCd neuron; doublesex-expressing posterior Cell-3 (female); dsx-expressing posterior Cell-3 (female); dsx-pC3 (female)
Parent terms: is a adult doublesex pCd neuron; part of female organism
